microRNA set: PLPBP
Species: Homo sapiens
Database: miEAA, miRTarBase mature

microRNAs (36):
hsa-miR-484, hsa-miR-619-5p, hsa-miR-186-3p, hsa-miR-525-5p, hsa-miR-16-5p, hsa-miR-424-5p, hsa-miR-15b-5p, hsa-miR-181a-5p, hsa-miR-6504-3p, hsa-miR-520a-5p, hsa-miR-195-5p, hsa-miR-6506-5p, hsa-miR-132-3p, hsa-miR-937-5p, hsa-miR-34a-5p, hsa-miR-6501-3p, hsa-miR-4713-5p, hsa-miR-32-3p, hsa-miR-5589-5p, hsa-miR-4438, hsa-miR-7151-3p, hsa-miR-497-5p, hsa-miR-532-3p, hsa-miR-6838-5p, hsa-miR-5702,
hsa-miR-15a-5p, hsa-miR-4731-5p, hsa-miR-7702, hsa-miR-103a-3p, hsa-miR-302f, hsa-miR-3180-5p, hsa-miR-150-5p, hsa-miR-2278, hsa-miR-2116-3p, hsa-miR-5089-5p, hsa-miR-96-5p
